# phosphoglycerate dehydrogenase activity

Organism: Drosophila melanogaster
Source: Gene Ontology annotations
Aspect: molecular function
Evidence codes: IBA biological aspect of ancestor; ISS sequence or structural similarity

Catalysis of the reaction: 3-phosphoglycerate + NAD+ = 3-phosphohydroxypyruvate + NADH + H+.

Genes annotated directly (1):
- CG6287 (uncharacterized protein): enables, ISS; IBA

Identifier: GO:0004617
Parent terms: is a oxidoreductase activity, acting on the CH-OH group of donors, NAD or NADP as acceptor
